Human rhinovirus A64 2C
Homo sapiens, Enrichr library Virus-Host PPI P-HIPSTer 2020

Set type: human proteins that interact, or are predicted to interact, with a virus or viral protein
Resource: http://phipster.org/

Genes (39):
ANK2, ANK3, ASB5, ATAD3A, ATM, BCS1L, BRCA1, FIGNL1, FN1, GRB2, ILK, KATNAL2, NOTCH4, PAICS, POTEH, PSMC1, PSMC2, PSMC4, PSMC6, RAD23B, SFN, SPG7, SRC, STAT1, STAT3,
TAP2, TERF1, TERF2, TK1, UBC, UBD, VCP, YME1L1, YWHAB, YWHAE, YWHAG, YWHAH, YWHAQ, YWHAZ
